Organism: Gallus gallus
Source: Gene Ontology annotations
Aspect: biological process
Evidence codes: IEA electronic annotation

Genes annotated directly (3):
- P4HB (prolyl 4-hydroxylase subunit beta): involved in, IEA
- FURIN (furin, paired basic amino acid cleaving enzyme): involved in, IEA
- SMPD1 (sphingomyelin phosphodiesterase 1): involved in, IEA

GO term: positive regulation of viral entry into host cell
Any process that activates or increases the frequency, rate or extent of the introduction of viral entry into the host cell.
Identifier: GO:0046598
Synonyms: positive regulation of viral penetration into host cell
Parent terms: is a regulation of viral entry into host cell; is a positive regulation by symbiont of entry into host; is a positive regulation of viral life cycle
Regulates: positively regulates symbiont entry into host cell
